Transcription factor: TCF7L2 (transcription factor 7 like 2)
Species: Homo sapiens
Database: ChEA3 tissue library, retina
Content: genes co-expressed with the factor in samples of this tissue

Co-expressed genes (300):
LACTB, RAD52, GCNA, NTF4, GLYATL2, RAET1G, RP11-467J12.4, ARL14EPL, GIT2, DLX6, ZNRF1, OSR1, CLDN14, VMAC, RP11-419C5.2, RP4-663N10.2, RP11-722G7.1, ABC14-864958H18.2, LGALS4, LYPD8, CTD-2514C3.1, CLCA3P, CIB3, ANKRD20A9P, RP11-382D8.3,
TEX56P, NPIPB6, NLRP1, GP5, IL12B, SLC35F3, IKBKB, HHIPL2, RPS20P20, MATN3, MAP2K4P1, RPL21P44, MTND4P30, L3HYPDH, POLR1G, FUT2BP, RP11-224O19.5, RP11-350G24.2, PSG11, AP000866.1, ST3GAL6, CTC-459F4.6, HARBI1, RP11-266L9.1, RTL9,
ASH2L, DUSP12P1, KRT83, FAM209B, KLHL10, GPR68, ARGFXP2, SSX13P, APOH, ANKRD22, TXNDC2, AC108868.3, C16orf46, RP11-328C8.2, TRPV5, CYP2G1P, TSBP1, AKAP17BP, IGHV1-12, IPCEF1, RP11-777B9.1, LY6G6C, OR7E59P, A4GNT, PDLIM1P2,
SNX18P1Y, MMP20, TRAV9-2, SIGLEC18P, CXADRP3, MTND4LP3, IGHV3OR15-7, MTND4P26, RP4-816N1.8, MTCO2P24, KLHL2P1, RP11-552O4.2, HNRNPA3P3, TMPRSS6, AL133244.1, SULT1D1P, LINC03041, MTCO2P17, FPR2, MTND3P7, OR7E106P, OR5BE1P, RP13-210D15.8, OR10Q2P, SERBP1P1,
OR5AM1P, HMGB1P21, OR51I2, RP11-331O9.2, RP11-146P2.1, KB-1433G4.1, MTND4P17, OR2B11, RP11-304C12.4, RP11-46I8.1, RP1-300I2.2, RP11-510I21.1, OOSP2, IQCF5, RP11-432M8.18, TMED11P, RP1-92C4.1, CABYRP1, RP11-787P24.4, TRAV8-7, CLCN1, HSPA8P13, ZNF761, PRR9, SPATA31D3,
MTND4LP22, SIGLEC22P, TCP11X1, FCER2, RP1-102E24.6, MTND2P9, RP11-1217F2.19, PHACTR2P1, CUBNP2, AC113618.2, SEMG2, NPIPB11, RP11-1J11.1, PTPN7, MTATP6P13, OR6X1, RP4-614C10.3, ST13P5, MTND6P10, HBG1, RP11-344N17.15, GOLGA6L17P, GYPB, CTD-2561J22.1, SSX4,
SSX4B, JRKL, RP11-114H24.2, NDE1P2, RP5-828K20.1, SETP11, NBPF21P, RP11-69H7.2, ANP32AP1, TSPY5P, HNRNPA1P67, CCDC169-SOHLH2, TRBV14, RP11-438P9.2, IGHVII-23-1, TPRG1, CHRNA9, LUZP4P1, LLNLR-304A6.2, RP11-446E24.4, ATP8A2P3, RP11-864N7.1, OR5AK4P, CYP4F62P, C8orf74,
FSHB, AC097499.2, TRIM60P19, RP11-812E19.13, AC007238.1, GPR3, EEF1GP6, Z98941.1, DNM1P34, CYLC1, AC009480.4, HNRNPA3P9, RP11-108B14.4, CDX2, MTND4LP10, RP13-644M16.3, SNRPGP12, FAM9B, USP40, TMPRSS11GP, AC005077.8, RP11-416L21.1, VIL1, CCL19, THUMPD3P1,
XRCC6P4, RP11-696N14.3, NTF6G, PIK3R6, UBE2L5, RP11-365P13.6, OR7E105P, MYO7B, CTC-280C13.1, MTND2P31, RPL36AP10, RP1-153P14.3, CTB-152G17.4, IGKV2D-30, TNFSF12, CALHM1, OR7E121P, AP000593.6, RP11-568G20.2, AC008850.3, IGKV1D-37, OR4A11P, ZNF341, SPDYC, RP11-435I3.1,
RP3-359N14.1, IGKV5-2, MARK2P11, MYO5BP1, VN1R2, PRAMEF32P, SOFU1, MTND6P5, RP5-979D14.1, RP11-293B7.1, SDAD1P4, MMP13, GAPDHP15, AC009060.2, ACTBP1, RP11-449H3.1, RP11-548K12.1, MTND6P12, RP4-633H17.2, AGAP12P, MIOX, RP4-775C13.1, CYP2C18, SNRPGP11, MRRFP1,
NTF6A, IGKV1OR22-1, OR10P1, C8A, DDX60, RP11-325E5.4, SIAH1P1, ACTR3BP3, OR4C15, MTND4P31, RP4-641G12.4, CTD-3051L14.14, RP11-560A7.1, MTND2P39, EIF4A2P2, SPATA31C1, MIPEPP2, HDGFL1, RP1-241P17.7, CTD-2049O17.1, RP11-666A1.7, CTD-2319I12.9, GPBAR1, RP11-558F24.2, SOST,
ASS1P12, POM121L8P, RP4-742C19.12, AC016561.1, RP11-681N23.1, BNIP3P41, C19orf84, MRPL50P2, MTCO2P20, IGHVII-20-3, SYF2P1, AC074019.2, FTH1P10, RP11-453N3.7, RP5-937E21.1, RP11-697E23.1, S100Z, FCRL6, OR8H2, TAAR2, AC106883.1, NF1P10, CACYBPP1, KLK1, RP11-386M24.1
